Organism: Mus musculus
Source: Gene Ontology annotations
Aspect: biological process
Evidence codes: IDA direct assay; IEA electronic annotation

Genes annotated directly (1):
- Il4i1 (interleukin 4 induced 1): acts upstream of or within, IDA PMID:15383589 | involved in, IEA

Genes annotated directly: involved in, IEA (11):
- 4930438A08Rik (RIKEN cDNA 4930438A08 gene)
- Fah (fumarylacetoacetate hydrolase)
- Gstz1 (glutathione transferase zeta 1 (maleylacetoacetate isomerase))
- Hpd (4-hydroxyphenylpyruvic acid dioxygenase)
- Hpdl (4-hydroxyphenylpyruvate dioxygenase-like)
- Lao1 (L-amino acid oxidase 1)
- Pah (phenylalanine hydroxylase)
- Tat (tyrosine aminotransferase)
- Th (tyrosine hydroxylase)
- Tph1 (tryptophan hydroxylase 1)
- Tph2 (tryptophan hydroxylase 2)

Further genes annotated to more specific terms (20):
Kynu, Haao, Tdo2, Ido2, Amdhd1, Qprt, Afmid, Pcbd2, Kyat3, Pcbd1, Uroc1, Kmo, Ido1, Hal, Nmnat2, Hdc, Nadsyn1, Acmsd, Ftcd, Hgd

GO term: aromatic amino acid metabolic process
The chemical reactions and pathways involving aromatic amino acid family, amino acids with aromatic ring (phenylalanine, tyrosine, tryptophan).
Identifier: GO:0009072
Synonyms: aromatic amino acid family metabolic process; aromatic amino acid family metabolism
Parent terms: is a amino acid metabolic process; is a carboxylic acid metabolic process
Child terms with annotated genes: aromatic amino acid biosynthetic process (3); aromatic amino acid catabolic process (21); 'de novo' NAD+ biosynthetic process from L-tryptophan (9)
